Organism: Mus musculus
Source: MSigDB 2026.2.Mm, Mammalian Phenotype Ontology

Members (8):
- Actc1 (actin, alpha, cardiac muscle 1)
- Adam17 (a disintegrin and metallopeptidase domain 17)
- Fam120b (family with sequence similarity 120, member B)
- Foxm1 (forkhead box M1)
- Gas2l3 (growth arrest-specific 2 like 3)
- Myh10 (myosin, heavy polypeptide 10, non-muscle)
- Pepd (peptidase D)
- Speg (SPEG complex locus)

Gene set: MP_INCREASED_FETAL_CARDIOMYOCYTE_SIZE
increased size of the fetal and neonatal heart cells that undergo proliferation and are not yet terminally differentiated into binucleate or multinucleate cardiac myocytes
Exact source: MP:0031609
